Disease: holoprosencephaly 4
Species: Homo sapiens
Database: GenCC gene-disease validity submissions
Identifier: MONDO:0007734

Genes (1):
- TGIF1 (TGFB induced factor homeobox 1): limited (autosomal dominant, Ambry Genetics); strong (autosomal dominant, Labcorp Genetics (formerly Invitae)) PMID:12522553 PMID:15831469; strong (autosomal dominant, Laboratory for Molecular Medicine); strong (autosomal dominant, PanelApp Australia) PMID:10835638 PMID:16323008; 1 more
